# NONHSAG042738

Organism: Homo sapiens
Source: miEAA, NPInter mature

microRNAs (4):
- hsa-miR-28-3p
- hsa-miR-3139
- hsa-miR-384
- hsa-miR-708-3p
